CEBPE (CCAAT enhancer binding protein epsilon)
Homo sapiens, ChEA3 tissue library, lung

Content: genes co-expressed with the factor in samples of this tissue

Co-expressed genes (300):
AC093899.3, AC127383.1, RP11-359P18.1, VN1R104P, OR13G1, GAPDHP53, OR5J7P, GS1-388B5.5, PGAM4P2, RPL12P45, OR10J2P, FCN2, IGLVI-38, RP6-22P16.1, CTD-2336O2.4, OR4U1P, UBE2DNL, CTC-360J11.5, DKKL1P1, GUSBP10, PIP5K1P2, FAM8A3P, RP11-512G4.1, AC006335.10, MTND6P1,
CHMP1AP1, AC009947.2, RPP40P1, RP11-378N18.1, CTD-2020P22.1, RP11-598G2.1, OR6T1, FGFR3P1, RP11-313I2.10, AC068287.1, ASS1P9, RP11-654F3.1, RP11-274E7.1, KRTAP6-2, RP11-1325J9.1, RP4-630C24.1, AP000362.1, OR4A7P, RP11-362M19.1, CXorf51A, CR848007.5, RP11-471G13.2, RP11-31H15.2, OR52Z1, MTND2P17,
SURF6P1, NANOGP10, AC114755.3, CTA-298G8.2, RP11-745K9.2, RP11-339D20.1, RP11-2G1.3, OR5M10, RP11-726G23.12, RP11-378I6.2, OR6M3P, AC006499.5, CDY11P, OR4X2, RPS20P25, OR5AS1, LRRC34P1, NDUFA5P6, CRYGD, RP5-884C9.3, PPP1R2P5, RPL7AP61, RP11-798K23.3, MTCYBP11, AC073264.6,
RP11-1137G4.4, COX6CP15, SPACA1, OR7E103P, RP11-432M8.19, RP11-205M3.1, ZNF736P6Y, RP11-178H8.3, RP11-267C16.2, RP11-248J23.7, OR7A1P, RP11-597A11.3, GSTA11P, RP11-485B17.5, CTC-311G1.1, RP4-552O12.1, POTEB2, OR10H4, RP11-536C10.13, RP11-147B8.4, CTD-2619J13.1, OR9H1, OR7E104P, PCNAP3, MTND1P14,
SDR42E1P4, ASS1P4, RP4-743O11.1, RP1-59B16.1, RP11-1149M3.2, RP11-1081L13.3, FAM166AP2, VN1R40P, OR4Q2, SIGLEC29P, AC023128.2, SDAD1P4, OR4A11P, USP17L16P, AHCYP4, OR51F5P, LL22NC03-30E12.13, WI2-2118C23.2, ASB17, AF146191.8, OR2A15P, RP11-401G5.1, PDCL3P1, RP11-160H12.3, ARHGAP42P2,
RP11-501M7.1, CTA-440B3.1, RP11-453N3.1, RP11-760D2.4, RP6-186E3.1, RP11-440J4.2, OR52I2, RP11-96J19.4, ESRRAP1, OR4C46, FECHP1, PRNT, RP1-241P17.7, FAM231A, MTND4LP12, IFNA6, MARK2P15, MED15P1, RP11-639F1.2, ENTR1P1, RP11-57B24.2, RP11-125A15.3, MTND3P9, IGKV2D-26, RP11-87O11.1,
PRTN3, PABPC1P13, NPAP1P7, RP6-60B16.1, DYNLL1P5, PABPC1P9, CAPNS1P1, RP11-313I2.7, OR5BD1P, RP13-565O16.2, RP11-30M20.1, CTC-523E23.9, OR13C7, SLC16A1P1, CTD-3145H4.1, BMP6P1, CNOT4P1, RP11-440D17.6, AQP12A, RP11-560A7.1, AC012362.3, KRTAP9-9, CCER1, RP11-497K15.1, RP11-702L6.1,
LAMTOR5P1, OR52A4P, RP11-158O16.1, RP11-457I16.4, OR2Q1P, BSNDP2, RBMXL2, MAN1A2P1, AMYP1, RP11-761B3.1, OR2V2, CA5AP1, RP11-652G5.1, RP11-112L18.1, CTD-2587H24.4, TTLL8, AP000593.5, SRY, IFNA5, OCSTAMP, SDHDP6, SPATA31F3, LYZL2, ILF2P2, RP11-618I10.2,
PFN1P9, FAM8A2P, RPL18P11, RP11-108F13.2, OR4A17P, TBX10, TUBAP1, SPATA31F1, WEE2, IGKV2-26, RP11-193H5.8, AKR1B1P2, CCNG1P1, H2AC2P, CTD-3116E22.6, MTND5P6, TET1P1, TPPP2, RP11-466G12.3, MTCO1P48, KLF18, CTC-311G1.2, OR5B2, ATP6V1G1P4, ACTR3BP5,
OR2AT4, ZNF705B, CTD-3187F8.7, SLC25A6P6, AC004899.3, NF1P6, ANP32D, RP11-211N8.6, AC010731.4, RP11-586E1.1, BDP1P, RP13-644M16.5, MTCO3P42, OR4K2, OR5G3, BMP10, DDX11L8, RP11-509P12.1, REG3A, TSPAN16, HTR1E, OSTCP6, RP11-546B8.3, RP11-1060J15.3, CIR1P2,
PPT2-EGFL8, FAM90A11, RP11-361M4.1, ZNF519P3, NPM1P38, CTD-2345M20.2, MTND2P21, DPRXP5, RP3-428A13.1, OR7G2, PSMC1P7, DRC11L, AE000660.4, SGO1P2, IQCJ, RP11-413E6.11, INSL3, EDDM3B, ME2P1, RP11-493G17.4, WBP1LP2, RP11-312A15.3, CARD17P, TMEM235, PGLYRP1,
DPPA3P1, AC090453.1, OR10G3, RP5-1132H15.2, DEFA4, PGBP, LSM3P2, ADAM18, HNRNPCL1, DADB-110M10.7, XXBAC-BPG32J3.19, DSG4, MMP8, RP11-626I20.1, GXYLT1P2, RPL30P12, MTND4P17, TRBV8-2, U51561.1, RP11-167P22.5, THRAP3P1, AF146191.1, RP11-56P9.5, RPL23AP24, TRBV7-4
